(17|A)-17-(prop-2-en-1-yl)estr-4-en-17-ol
Homo sapiens, DSigDB

Evidence: PubChem bioassay activity

Targets (1):
- GMNN (geminin DNA replication inhibitor): Potency 18.8375 uM
